# positive regulation of androgen receptor signaling pathway

Organism: Rattus norvegicus
Source: Gene Ontology annotations
Aspect: biological process
Evidence codes: ISO sequence orthology

Any process that activates or increases the frequency, rate or extent of androgen receptor signaling.

Genes annotated directly (2):
- Taf1 (TATA-box binding protein associated factor 1): acts upstream of, ISO
- Thap11 (THAP domain containing 11): acts upstream of or within, ISO

Identifier: GO:0160207
Parent terms: is a positive regulation of intracellular steroid hormone receptor signaling pathway; is a regulation of androgen receptor signaling pathway
Regulates: positively regulates androgen receptor signaling pathway
